Organism: Danio rerio
Source: Alliance of Genome Resources disease annotations
Evidence codes: IEA electronic annotation

Associated genes (1):
- msx1a (muscle segment homeobox 1a): implicated via orthology, IEA based on MSX1 (Hsa)

Disease: tooth and nail syndrome
A syndrome that affects the teeth, nails, hair, and/or skin. It is characterized by absence (hypodontia) and/or malformation of certain primary (deciduous) and secondary (permanent) teeth occurring in association with improper development of the nails, particularly the toenails.
Identifier: DOID:6678
Synonyms: dysplasia of nails with hypodontia; ECTD3; ECTODERMAL DYSPLASIA 3, TOOTH/NAIL TYPE; ECTODERMAL DYSPLASIA 3, WITKOP TYPE; hypoplastic enamel-onycholysis-hypohidrosis syndrome; nail dysplasia with hypodontia
Parent terms: is a anodontia; is a syndrome; is a Malformed Nails
